Regulator: Abl1 (Abl proto-oncogene 1, non-receptor tyrosine kinase)
Organism: Mus musculus
Source: RegNetwork

Targets (48):
Epha7, Shc1, Kat5, Epha8, Cblc, Rb1, Epha1, Abl1, Cd55, Myc, Stat5b, Dok1, Stat5a, Epha3, Asrgl1, Grb2, Rac1, Ntrk2, Ephb2, Rac3, Cblb, Prkn, Crkl, Shc3, Shc2,
Ntrk3, Grap2, Ephb1, Ptpn11, Rin1, Shc4, Ephb4, Rac2, Inpp5d, Crk, Pxn, Epha4, Epha5, Ephb6, Cbl, Epha2, Ephb3, Dok3, Ntrk1, Nck1, Epha6, Cd55b, Cish
